# Supraventricular Tachycardia

Organism: Homo sapiens
Source: Rat Genome Database disease ontology annotations
Evidence codes: EXP inferred from experiment; IAGP association of genotype and phenotype

A generic expression for any tachycardia that originates above the BUNDLE OF HIS.

Genes annotated directly (11):
- PTPN11 (protein tyrosine phosphatase non-receptor type 11): IAGP from ClinVar PMID:11992261
- KCNJ2 (potassium inwardly rectifying channel subfamily J member 2): IAGP from ClinVar PMID:16217063
- MYO15A (myosin XVA): IAGP from ClinVar PMID:15654330; IAGP from ClinVar PMID:24033266
- SETD5 (SET domain containing 5): IAGP from ClinVar PMID:25741868
- TTN (titin): IAGP from ClinVar PMID:23396983; IAGP from ClinVar PMID:23861362
- JPH2 (junctophilin 2): IAGP from ClinVar PMID:22584458
- MYH7 (myosin heavy chain 7): IAGP from ClinVar PMID:11196015
- MYBPC3 (myosin binding protein C3): IAGP from ClinVar PMID:25741868
- NAV2 (neuron navigator 2): IAGP from ClinVar PMID:25741868
- CACNA1D (calcium voltage-gated channel subunit alpha1 D): EXP from CTD PMID:26831068
- HACE1 (HECT domain and ankyrin repeat containing E3 ubiquitin protein ligase 1): IAGP from ClinVar PMID:25741868

Further genes annotated to more specific terms (2):
- CYP1A1 (cytochrome P450 family 1 subfamily A member 1)
- GCG (glucagon)

Identifier: DOID:9000006
Synonyms: Supraventricular Tachycardias
Parent terms: is a Tachycardia
Child terms with annotated genes: Sinus Tachycardia (2)
